Phenotype: surstylar tooth
Species: Drosophila melanogaster
Database: FlyBase phenotype annotations (phenotypic class, or the anatomical structure affected)
Description: Thorn-like bristle of the surstylus. There are 25 of these arranged in a curved band.
Identifier: FBbt:00004470
Synonyms: clasper tooth; prensisetae
Parent terms: is a male terminalia sensillum; is a chaeta; part of surstylus

Genes whose perturbation gives this phenotype (1):
- dac (dachshund): dac<3> PMID:11290302
